Organism: Mus musculus
Source: MSigDB 2026.2.Mm, Mammalian Phenotype Ontology

Members (7):
- Prph2 (peripherin 2)
- Atoh7 (atonal bHLH transcription factor 7)
- Foxn4 (forkhead box N4)
- Nrl (neural retina leucine zipper gene)
- Ngfr (nerve growth factor receptor (TNFR superfamily, member 16))
- Mapk8 (mitogen-activated protein kinase 8)
- Rorb (RAR-related orphan receptor beta)

Set: MP_INCREASED_RETINA_PHOTORECEPTOR_CELL_NUMBER
greater than the expected number of rods and/or cones
Exact source: MP:0006070
